# transcription elongation by RNA polymerase II

Organism: Xenopus laevis
Source: Gene Ontology annotations
Aspect: biological process
Evidence codes: IEA electronic annotation; ISS sequence or structural similarity

The extension of an RNA molecule after transcription pausing and promoter clearance at an RNA polymerase II promoter by the addition of ribonucleotides catalyzed by RNA polymerase II.

Genes annotated directly (4):
- ctr9.S (CTR9 homolog, Paf1/RNA polymerase II complex component S homeolog): acts upstream of or within, ISS
- leo1.S (LEO1 homolog, Paf1/RNA polymerase II complex component S homeolog): acts upstream of or within, IEA; ISS
- paf1.L (PAF1 homolog, Paf1/RNA polymerase II complex component L homeolog): acts upstream of or within, IEA; ISS
- skic8.L (SKI8 subunit of superkiller complex L homeolog): acts upstream of or within, ISS

Genes annotated directly: acts upstream of or within, IEA (23):
- cdc73.L (cell division cycle 73 L homeolog)
- cdc73.S (cell division cycle 73 S homeolog)
- eaf1.L (ELL associated factor 1 L homeolog)
- eaf1.S (ELL associated factor 1 S homeolog)
- eaf2.L (ELL associated factor 2 L homeolog)
- eaf2.S (ELL associated factor 2 S homeolog)
- ell.L (elongation factor RNA polymerase II L homeolog)
- ell.S (elongation factor RNA polymerase II S homeolog)
- ell2.L (elongation factor, RNA polymerase II 2 L homeolog)
- ell2.S (elongation factor, RNA polymerase II 2 S homeolog)
- ell3.L (elongation factor RNA polymerase II-like 3 L homeolog)
- ell3.S (elongation factor RNA polymerase II-like 3 S homeolog)
- eloa.L (elongin A L homeolog)
- eloa.S (elongin A S homeolog)
- elob.L (elongin B L homeolog)
- eny2.L (enhancer of yellow 2 homolog L homeolog)
- eny2.S (enhancer of yellow 2 homolog S homeolog)
- gtf2f2.S (general transcription factor IIF subunit 2 S homeolog)
- leo1.L (LEO1 homolog, Paf1/RNA polymerase II complex component L homeolog)
- tcea1.L (transcription elongation factor A (SII), 1 L homeolog)
- tcea1.S (transcription elongation factor A (SII), 1 S homeolog)
- tcea2.S (transcription elongation factor A2 S homeolog)
- tcea3.S (transcription elongation factor A (SII), 3 S homeolog)

Further genes annotated to more specific terms (2):
supt4h1.L supt6h.L

Identifier: GO:0006368
Synonyms: RNA elongation from Pol II promoter; transcription elongation by RNA polymerase II promoter; transcription elongation from RNA polymerase II promoter
Parent terms: is a DNA-templated transcription elongation; part of transcription by RNA polymerase II
Child terms with annotated genes: transcription elongation-coupled chromatin remodeling (2)
